# 12-hydroxyheptadecatrienoic acid synthase activity

Organism: Sus scrofa
Source: Gene Ontology annotations
Aspect: molecular function
Evidence codes: IEA electronic annotation; ISS sequence or structural similarity

Catalysis of the reaction: prostaglandin H2 = 12-hydroxyheptadecatrienoic acid (HHT) + malonaldehyde (MDA).

Genes annotated directly (1):
- TBXAS1 (thromboxane A synthase 1): enables, ISS; IEA

Identifier: GO:0036134
Parent terms: is a oxidoreductase activity, acting on the CH-CH group of donors, NAD or NADP as acceptor
